# HMGA1 human tf ARCHS4 coexpression

Organism: Homo sapiens
Source: Enrichr library ARCHS4 TFs Coexp
Set type: genes whose expression correlates most with the named gene across public RNA-seq samples
Resource: http://amp.pharm.mssm.edu/archs4

Genes (299):
ABL1, ACTN1, ACTN4, ADISSP, ADRM1, AHCY, AKT1S1, ALYREF, AP1S1, AP2S1, APCDD1L, ARHGDIA, ARL2, ATAD3A, BAG6, BAX, BCL2L1, BCL2L12, BMP4, BOP1, BSG, CAD, CALR, CARM1, CAVIN3,
CBS, CCDC124, CCDC86, CCNA2, CCT7, CDC20, CDC37, CDC42EP2, CDCA4, CDCA5, CDCP1, CDT1, CFL1, CHAF1A, CHERP, CHTF8, CIZ1, CLDN6, CLIC1, CLTA, COL13A1, CORO1B, CRTAP, CST1, CST2,
CST4, CYC1, CYP2S1, DAP, DAZAP1, DBN1, DDX54, DNMT3B, DRAP1, DYNC2I2, EEF2, EIF3B, EIF3C, EIF3G, EIF4G1, EIF4H, EIF5A, EIF6, ELK1, EPHA2, ERCC2, ERF, ETV4, FADD, FBXL19,
FEN1, FKBP1A, FLII, FOSL1, FOXM1, FSCN1, FUS, GANAB, GAPDH, GATAD2A, GCN1, GET3, GFPT2, GTF2H4, H2AX, HCFC1, HDGF, HES3, HIRA, HK1, HM13, HMGA1P1, HNRNPAB, HNRNPD, HNRNPL,
HNRNPM, HNRNPUL1, HYOU1, ICMT, IFRD2, IGF2BP1, IGF2BP3, ILF3, IMPDH2, INCENP, IPO4, KDELR1, KHSRP, KIF2C, KIFC1, KLF16, KLHDC3, KPNB1, LARP1, LASP1, LDHA, LIN28A, LMNA, LMNB1, LMNB2,
LRRK1, LSM4, MCM2, MCM3, MCM4, MCM5, MCM7, MFGE8, MRPL12, MRPL4, MRPS2, MTCH1, MTHFD1L, MYBBP1A, MYBL2, MYEOV, NACC1, NCAPD2, NCAPG2, NCLN, NECTIN2, NELFB, NET1, NHERF2, NME1-NME2,
NME2, NMT1, NOC2L, NONO, NPM3, NT5DC2, NT5E, NUDC, NUP188, NUP205, PA2G4, PABPC1, PAICS, PARP1, PDAP1, PDLIM4, PDLIM7, PES1, PFKP, PFN1, PGAM1, PHB1, PHC1, PHF19, PHLDA2,
PKM, PKMYT1, PKN1, PLAU, PLCB3, PLEK2, PLIN3, PLK1, PLP2, PODXL, POLD1, POLD2, POLR2E, POLRMT, POU5F1, PPIA, PPIAP22, PPM1G, PPP1R14B, PPP5C, PRELID1, PRMT1, PRMT5, PRPF19, PRRC2A,
PRSS23, PSMC3, PSMD2, PSMD3, PSME3, PTBP1, PTTG1IP, PYCR1, RAB1B, RAB34, RAC3, RALY, RANGAP1, RAVER1, RBM42, RBPMS2, RCC1, RCC2, RECQL4, RHOC, RIC8A, RNF26, RPL8, RRP9, RRS1,
S100A16, S100A6, SAE1, SCAF1, SENP3, SEPHS1, SERBP1, SF3B2, SF3B4, SHMT2, SLC1A5, SLC20A1, SLC29A1, SLC35B2, SLC39A1, SLC39A7, SLC52A2, SLCO4A1, SMARCC1, SMARCD1, SMPD4, SND1, SNRPA, SNRPB, SPANXB1,
SPANXC, SPINDOC, SPRY4, SRM, SRPX, SRRT, SRSF1, SSRP1, STIP1, STRN4, SZRD1, TAF15, TAF6, TCF19, TCF3, TCOF1, TEAD2, TEAD4, TENT5B, THOP1, TKT, TMED9, TMEM171, TNFRSF12A, TOMM34,
TOMM40, TPD52L2, TPX2, TRAF7, TRIM28, TRIM71, TTLL12, TUBB, TUBB4B, TUFM, U2AF2, UBE2S, UNG, USP5, VARS1, VCP, VRTN, WDR1, WDR46, WDR5, XAGE1B, YBX1, ZBTB12, ZSCAN10
